# Fc-epsilon receptor signaling pathway

Organism: Danio rerio
Source: Gene Ontology annotations
Aspect: biological process
Evidence codes: IBA biological aspect of ancestor

The series of molecular signals initiated by the binding of the Fc portion of immunoglobulin E (IgE) to an Fc-epsilon receptor on the surface of a target cell, and ending with the regulation of a downstream cellular process, e.g. transcription. The Fc portion of an immunoglobulin is its C-terminal constant region.

Genes annotated directly (1):
- fer (fer tyrosine kinase): involved in, IBA

Identifier: GO:0038095
Synonyms: Fc-epsilon receptor signalling pathway
Parent terms: is a Fc receptor signaling pathway
